GO term: amacrine cell differentiation
Species: Sus scrofa
Database: Gene Ontology annotations
Description: The process in which a relatively unspecialized cell acquires specialized features of an amacrine cell, an interneuron generated in the inner nuclear layer (INL) of the vertebrate retina. Amacrine cells integrate, modulate, and interpose a temporal domain in the visual message presented to the retinal ganglion cells, with which they synapse in the inner plexiform layer. Amacrine cells lack large axons.
Identifier: GO:0035881
Synonyms: amacrine neuron differentiation
Parent terms: is a central nervous system neuron differentiation; part of neural retina development
Aspect: biological process
Evidence codes: IEA electronic annotation

Genes annotated directly (3):
- NEUROD1 (neuronal differentiation 1): involved in, IEA
- NEUROD4 (neuronal differentiation 4): involved in, IEA
- PTF1A (pancreas associated transcription factor 1a): involved in, IEA
